Atf3 (Activating transcription factor 3)
Drosophila melanogaster, TFLink, small- and large-scale evidence

Targets (16):
Alg3, CG12194, CG13921, CG13921-RC, CG1888, CG8132, eIF2Bbeta, HmgZ, jp, l(2)not2, mRpL23, NK7.1, Nup37, RpL34b, RpS27, Ugalt
